Gene list: GOCC_APICAL_CORTEX
Species: Homo sapiens
Database: MSigDB 2026.2.Hs, GO cellular component
Description: apical cortex
Exact source: GO:0045179

Members (8):
FABP2, GPSM2, INSC, MYO5B, PRKCZ, SAPCD2, SPTBN5, TCHP
